positive regulation of signal transduction (GO:0009967)
Caenorhabditis elegans, WormEnrichr library GO Biological Process GeneRIF Predicted zscore

Set type: genes predicted for the term from their co-expression with genes already linked to it

Genes (200):
W05H12.1, Y43F8C.3, ilcr-1, trp-2, tbc-8, grk-2, ckr-2, unc-10, snt-4, dmsr-1, cha-1, lev-10, DH11.5, unc-2, tag-180, ist-1, kcc-2, kcnl-1, sipa-1, dyn-1, unc-103, pde-4, jac-1, aex-3, prhg-1,
unc-104, F28E10.1, fmil-1, cca-1, wdfy-3, egl-21, rbc-1, glc-3, gpcp-1, cab-1, zfh-2, kcnl-3, F20D6.8, F21D12.3, dop-5, F32B5.7, shl-1, cfi-1, plc-1, gbb-2, pef-1, unc-79, pghm-1, unc-18, unc-77,
cdka-1, abts-3, qui-1, avr-14, amt-3, cpna-5, exp-2, pde-1, Y54G2A.26, rab-3, F19C6.3, lfi-1, pdfr-1, M03C11.1, dyc-1, tom-1, unc-14, dgk-3, unc-73, T12A7.2, gbb-1, aat-5, trk-1, unc-53, clh-2,
frm-3, dop-2, klu-1, ZC581.9, K05F1.6, C26D10.6, kvs-3, npr-28, tax-6, unc-36, nhr-6, zfp-1, nep-26, olrn-1, nhr-1, nhr-88, klp-4, ncx-4, frm-8, sma-9, hif-1, mgl-3, unc-43, rbf-1, unc-7,
tub-2, egl-4, camt-1, mef-2, pitp-1, tpa-1, pde-3, rhgf-1, dmsr-8, nrx-1, F28C1.3, syd-1, kin-1, lim-9, ptl-1, akap-1, dkf-2, mig-39, mfsd-6, egl-19, bug-1, saeg-1, dgk-5, kin-29, jnk-1,
unc-13, H10E21.5, T28D6.5, lgc-56, cla-1, daf-5, slo-2, seb-3, gar-1, rimb-1, sul-2, egl-8, arcp-1, F10E7.9, F54G2.1, kin-2, nep-11, cest-19, tyra-3, nep-21, jip-1, sbt-1, twk-2, inx-1, unc-16,
madd-4, gar-2, pll-1, hlh-30, C34F6.10, nssp-70, mca-3, lgc-39, nca-2, nlp-14, slo-1, C03H5.6, unc-1, rpm-1, bam-2, B0198.3, ida-1, dlk-1, M02E1.1, egl-10, egl-2, unc-41, lin-59, T04C9.1, eat-4,
hda-4, nrsn-1, dgk-1, unc-80, acy-2, ser-3, marc-5, mgl-2, atln-2, xbx-5, rpy-1, mpz-1, unc-9, glr-5, clip-1, mec-1, ptp-3, T13H5.1, rgs-6, pkc-1, scd-2, sad-1, gpa-7, jph-1, lin-14
